Organism: Drosophila melanogaster
Source: Alliance of Genome Resources curated wild-type expression

Genes expressed here (1):
- fzo (fuzzy onions): (adult stage, protein expression) PMID:12128227; (spermatogenesis, protein expression) PMID:12128227

Structure: coalescence stage spermatid
A round spermatid with a crescent-shaped group of mitochondria at the same pole of the cell as the centriole and with a small spherical nucleus that lacks a protein body.
Identifier: FBbt:00057172
Parent terms: is a spermatid
